Organism: Dictyostelium discoideum
Source: Gene Ontology annotations
Aspect: cellular component
Evidence codes: IDA direct assay

Genes annotated directly (4):
- dymA (dynamin like protein): part of, IDA PMID:20200225
- pakA (PAKA subfamily protein kinase): located in, IDA PMID:12952073
- forB (actin binding protein): is active in, IDA PMID:36897976
- mhcA (myosin II heavy chain): located in, IDA PMID:12952073

GO term: phagocytic cup base
The older part of the phagocytic cup where the actin cytoskeleton disassembles, allowing early incoming and outgoing vesicular trafficking.
Identifier: GO:0097204
Parent terms: is a cellular anatomical structure; part of phagocytic cup
